# Toxoflavin

Organism: Homo sapiens
Source: DSigDB
Evidence: PubChem bioassay activity

Targets (94):
- ABL1 (ABL proto-oncogene 1, non-receptor tyrosine kinase): IC50 0.32305 uM
- ADRB2 (adrenoceptor beta 2)
- APAF1 (apoptotic peptidase activating factor 1)
- ATAD5 (ATPase family AAA domain containing 5): Potency 6.5131 uM
- ATG4B (autophagy related 4B cysteine peptidase)
- ATXN2 (ataxin 2): Potency 4.4668 uM
- BLM (BLM RecQ like helicase): Potency 1.122 uM
- CASP1 (caspase 1): Potency 1.9953 uM; Potency 12.5893 uM
- CDC25B (cell division cycle 25B)
- CFTR (CF transmembrane conductance regulator)
- COPS5 (COP9 signalosome subunit 5)
- CTSB (cathepsin B): IC50 mean 0.0461 uM
- CTSL (cathepsin L): IC50 mean 0.22581 uM
- CTSS (cathepsin S): IC50 mean 0.176463 uM
- CYP2C19 (cytochrome P450 family 2 subfamily C member 19)
- CYP2C9 (cytochrome P450 family 2 subfamily C member 9)
- DLD (dihydrolipoamide dehydrogenase)
- DNMT1 (DNA methyltransferase 1)
- DRD2 (dopamine receptor D2)
- DRD3 (dopamine receptor D3)
- DUSP1 (dual specificity phosphatase 1)
- DUSP3 (dual specificity phosphatase 3): IC50 1.36 uM
- EHMT2 (euchromatic histone lysine methyltransferase 2): Potency 12.5893 uM
- EPAS1 (endothelial PAS domain protein 1)
- EYA2 (EYA transcriptional coactivator and phosphatase 2): Potency 19.9526 uM
- GALK1 (galactokinase 1): Potency 1.0582 uM; Potency 1.2589 uM
- GAPDH (glyceraldehyde-3-phosphate dehydrogenase): Potency 2.5119 uM
- GMNN (geminin DNA replication inhibitor): Potency 18.3564 uM
- GPR55 (G protein-coupled receptor 55)
- GRK2 (G protein-coupled receptor kinase 2)
- GSK3B (glycogen synthase kinase 3 beta): EC50_uM 62.74 uM
- GSTO1 (glutathione S-transferase omega 1)
- HCRTR1 (hypocretin receptor 1)
- HKDC1 (hexokinase domain containing 1)
- HSP90AA1 (heat shock protein 90 alpha family class A member 1): IC50 0.2381 uM; IC50 1.875 uM
- HTR1A (5-hydroxytryptamine receptor 1A)
- HTR5A (5-hydroxytryptamine receptor 5A)
- HTT (huntingtin): Potency 5.0119 uM
- IDH1 (isocitrate dehydrogenase (NADP(+)) 1): Potency 0.5174 uM
- IL1B (interleukin 1 beta)
- ITGAM (integrin subunit alpha M)
- ITGB2 (integrin subunit beta 2)
- LYPLA1 (lysophospholipase 1)
- LYPLA2 (lysophospholipase 2)
- MAPT (microtubule associated protein tau): Potency 11.2202 uM
- MDM2 (MDM2 proto-oncogene)
- MDM4 (MDM4 regulator of p53)
- MITF (melanocyte inducing transcription factor)
- MPI (mannose phosphate isomerase)
- NCOA1 (nuclear receptor coactivator 1)
- NCOA3 (nuclear receptor coactivator 3)
- NCOR2 (nuclear receptor corepressor 2)
- NFE2L2 (NFE2 like bZIP transcription factor 2): Potency 0.1836 uM
- NPSR1 (neuropeptide S receptor 1): Potency 1.0 uM
- NR2E3 (nuclear receptor subfamily 2 group E member 3)
- NR5A1 (nuclear receptor subfamily 5 group A member 1)
- NR5A2 (nuclear receptor subfamily 5 group A member 2)
- OPRD1 (opioid receptor delta 1)
- OPRM1 (opioid receptor mu 1)
- P4HB (prolyl 4-hydroxylase subunit beta)
- PADI4 (peptidyl arginine deiminase 4)
- PAFAH1B2 (platelet activating factor acetylhydrolase 1b catalytic subunit 2)
- PAFAH1B3 (platelet activating factor acetylhydrolase 1b catalytic subunit 3)
- PAFAH2 (platelet activating factor acetylhydrolase 2)
- PHOSPHO1 (phosphoethanolamine/phosphocholine phosphatase 1)
- POLH (DNA polymerase eta): Potency 0.7079 uM; Potency 5.3582 uM
- POLI (DNA polymerase iota): Potency 5.3233 uM
- PPARG (peroxisome proliferator activated receptor gamma)
- PPME1 (protein phosphatase methylesterase 1)
- PPP1CA (protein phosphatase 1 catalytic subunit alpha)
- PPP5C (protein phosphatase 5 catalytic subunit)
- PREPL (prolyl endopeptidase like)
- PTPN22 (protein tyrosine phosphatase non-receptor type 22): IC50_1 1.24 uM; IC50_1 1.35 uM
- PTPN5 (protein tyrosine phosphatase non-receptor type 5)
- PTPN7 (protein tyrosine phosphatase non-receptor type 7): IC50 1.24 uM
- RAD54L (RAD54 like): AC50_uM 1.1 uM
- RIN1 (Ras and Rab interactor 1): IC50 0.32305 uM
- ROCK2 (Rho associated coiled-coil containing protein kinase 2)
- S1PR1 (sphingosine-1-phosphate receptor 1)
- S1PR3 (sphingosine-1-phosphate receptor 3)
- SAE1 (SUMO1 activating enzyme subunit 1)
- SENP1 (SUMO specific peptidase 1)
- SENP6 (SUMO specific peptidase 6)
- SENP7 (SUMO specific peptidase 7)
- SENP8 (SUMO peptidase family member, NEDD8 specific)
- SMAD3 (SMAD family member 3): Potency 0.1122 uM
- TDP1 (tyrosyl-DNA phosphodiesterase 1): Potency 0.206 uM; Potency 0.2909 uM
- TNFRSF10B (TNF receptor superfamily member 10b)
- TNFSF10 (TNF superfamily member 10)
- TP53 (tumor protein p53): Potency 0.7943 uM; Potency 5.0119 uM
- UBA2 (ubiquitin like modifier activating enzyme 2)
- UBE2I (ubiquitin conjugating enzyme E2 I)
- UCHL5 (ubiquitin C-terminal hydrolase L5)
- USP1 (ubiquitin specific peptidase 1): Potency 0.0316 uM
